Regulator: CEBPB (CCAAT enhancer binding protein beta)
Organism: Homo sapiens
Source: RegNetwork

Targets (1324):
LIFR, PPME1, SLC13A3, SRRM1, RAB42, TRIB3, SNORD82, ZCCHC3, PSMB3, CD34, SLC12A5, MDH1, MIR4719, P3H2, PRDX4, RGL3, PGLYRP4, LLGL2, MIR3146, ORMDL3, DOCK10, GTSF1, LY86, F8, TRIM26,
MBD6, SPINK5, FANCD2OS, GSC, MEFV, NOTUM, THBS1, LOC284009, RPL36AL, CISD1, SLC7A2, CCNB1IP1, CYSLTR1, IL12B, NARS1, H3C2, HPX, SDF4, FHIP1A, GABRA3, E4F1, CD68, F3, SLC45A4, ONECUT2,
HNRNPK, SLC16A10, UCP3, RAB17, PSME4, LAPTM5, PSMC3IP, ACVR1, PASD1, IL2RG, WDR81, SFTPD, BDNF, PITX2, ICAM4, TERF2, GAB2, CLEC3B, MALT1, DIO2-AS1, ARNT, BMP7, SMAD4, ANKRD1, LINC01101,
EID1, MIR374A, ROCK1P1, FOSL1, NDC1, MAL2, PAH, FOXN3-AS1, SKIL, SLC18A2, LECT2, LEF1-AS1, FZD2, SAPCD2, RC3H2, PLCZ1, OR52J3, MIR99AHG, IL6, PRSS50, KIRREL3, C18orf54, TRIM66, NFIL3, DOK3,
P2RY8, PRDM8, CBX4, SLC5A8, CTXN1, ADAM9, HOXB9, ICAM2, H4C9, VWDE, NOL11, GPATCH11, RASSF8, AUP1, SNX4, IL13, IL3, FGF21, FGB, RBM4, HOXA4, CEMIP, DCUN1D3, MYO7A, IFT122,
CDNF, HOXA5, SNORD10, SOAT2, MRPS15, RAPGEF3, MYO1G, KLF1, TMEM255B, CHGA, HOXA11-AS, SMARCAD1, FBXW7, C19orf73, MIR636, MDM4, PLEKHM1, SDE2, CEBPG, QSOX1, RASGRP1, TRIB1, ZNF175, ZNHIT2, CSH2,
GDF9, CCL5, COX16, NCOA5, HSD17B11, MYO18A, ABCF2, ZC3H12B, SAA1, TAAR9, APC2, ABHD16A, PPP2CA, UBL4B, NFKBIA, BUD31, PYCR1, CRCT1, CYP19A1, LGALS7, TIMM44, EIF2S2, CREBL2, MIA, CYFIP2,
BMP4, IFT43, OTULIN, TUBA1A, RPL13A, ZNF22, PDE2A, KCNJ1, MAN1C1, CRH, IL4, EPB41, PRG4, ITGA5, TRAPPC6A, CYSLTR2, NBR2, PLCG2, MST1P2, LATS1, MCTP2, MIR1248, APOB, LUZP4, TNIP3,
ALG3, KRT76, IL10, KIAA0930, SLC25A11, H4C4, ADAMTS3, KLHL7, SYTL2, BSCL2, COQ5, FOS, H2AC4, ARHGAP24, AHSG, RNASE1, KIF2B, CAST, AGFG2, FILIP1L, RASSF9, LGR5, PCDHGA9, GADD45G, ABCC2,
ZBTB4, NOLC1, UBE2F, DLC1, MCOLN1, HAL, OFD1, ALOX12B, PRKACA, CD19, NR0B2, H2BC6, GPC6, HNRNPF, CAPZA2, MAP4K4, HSP90B1, INSIG1, ATF2, ZFAND1, PLXNB1, SASH1, SCN4B, SEC23A, ASPSCR1,
TMED9, ZNF217, LRRC32, BCORL1, CCL3, ABCB8, GPR132, TNF, MAP1LC3B, ZNF428, SERPINA10, MAGEC2, MIR4315-2, AKR1C1, PRAG1, ZIM2, H2BC11, JTB, MED23, CCRL2, MIR33B, CRYBG1, ACE, MZT1, CXCL2,
CREBBP, MAP3K1, TKTL1, LYRM2, PLA2G2E, MIR130B, AKTIP, FXR2, NFKB1, MATCAP1, CCDC34, TET3, C18orf32, XBP1, SPATA41, AURKA, MRGPRF, FABP1, POU5F1, DUSP9, MTPAP, H3C1, LZTFL1, NUP214, ACADVL,
IARS1, PDGFD, CDC7, CIPC, LOXL1, MIR4266, MECOM, SERPIND1, PTGES2, PTDSS2, BBIP1, TP53BP2, TFAP2A-AS1, IL17F, ALDH3A2, NDUFV2, ABCA6, FASTK, SPI1, ICAM1, UBQLN1, PECR, SLC2A4RG, PPIP5K2, ZC3H14,
IRS2, GOT1, SACM1L, H2AC1, HEMGN, BIRC6, ZMYND10, PIGZ, RPS6KA1, ALDH1A2, DDRGK1, VAT1L, ATP6V1G2, ABL2, HOTTIP, LSM12, AMDHD1, CCNK, WFDC2, ARMC6, GMCL1, LZTR1, WBP2, CFAP44-AS1, EIF1,
DHRS11, ALDOC, KHDC4, CSNK2A2, NUP98, FLG, HOXC9, WDPCP, MYH7B, MIR22HG, ADRB2, RO60, LYRM1, KIAA0319L, C10orf55, AGPS, CCR7, PAX6, LGALS7B, HCFC1, ABT1, OPTN, IGHG3, CTSH, SLC35D2,
HNMT, MIR2277, PTPRS, FNBP1, RUNX2, CDC42SE1, CES1, SETD3, BAHD1, SETD5, AZIN2, NOSTRIN, ASL, PLAC1, HDLBP, MMP19, HAUS2, SNORA48, ZNF280A, LY6G6C, SLC25A25, ATP6V1G2-DDX39B, ME3, ARHGEF10L, CHFR,
TNNI3, RAB3IP, PSEN1, OTX2-AS1, MATN4, ZAR1, RHOXF2, HSD17B2, C2CD2, CDC42BPA, ENO1-AS1, MAML1, LIME1, AIFM3, MYEOV, IL19, CCND3, HOPX, HIPK3, ZNF460, NEK3, NLGN2, ANKRD30BL, SNORA67, SZT2,
LIMS2, MIR130A, CDC14A, CCDC18-AS1, SESN2, SYS1-DBNDD2, PCF11, DGKI, ARHGAP45, PGAP2, AARS1, DACH2, ISG20, ITIH2, NOS2, CKMT1A, G0S2, ACE2, ABCG1, CLEC17A, NFE2, PRLR, RARRES1, SH3GL2, FNBP4,
TRIB2, ZIC5, BUB1, GPR139, CHCHD5, PCYT1B, MDP1, NAV1, HNRNPR, TTR, SMARCA4, CDCA2, MAPKAP1, NCALD, CCDC183-AS1, GHITM, NISCH, AFMID, CA5A, SIRAL2, ADAD1, PRR15, UBAC1, DNAJC5, CETP,
RB1, SP1, TAF11, PUSL1, TGM3, DYNC1H1, CCL11, MIR301B, ACAP3, MS4A1, RBM39, NOP53, CUEDC2, ERBB3, C4orf46, LARGE2, PTPN4, EP300, RSRP1, BCL2A1, MYOZ3, TMEM156, DBT, INCA1, PTGR1,
TLR7, DCLK1, ZNF280D, MAGEA9B, BLTP3A, FGR, MIR2278, RPS6KA5, PKLR, MTX1, SMIM14, ID1, COX18, SSUH2, HMSD, MAPK1, BDP1, USP20, DUSP1, CHL1, ABCB1, ATP1B1, PLCD1, TINAGL1, EMC9,
H2BC10, FREM1, AMER1, LCMT1, HSP90AA2P, MIR4647, CDH19, LEP, TBC1D8, MIR4315-1, MED15, HMGB1, TMEM253, MAGEB1, ELK1, SNORD97, ZKSCAN2, IKZF3, C6orf136, LMO2, ETFDH, OLIG1, LOC100506422, SOD1, HSPA9,
SYNCRIP, SBNO1, SGIP1, NPAT, FXYD1, GTPBP2, CSH1, NAPSA, PRDM1, SLC25A21, CPED1, FASLG, ERBB4, GZF1, ZBTB20, POSTN, BHLHE40, VNN3P, FMO5, TM4SF5, DLK1, TCF4, SMARCB1, ABCC3, AKAP14,
FOXO1, SMAD1, MAP2K6, PTPRC, HOXC13-AS, HEPACAM, SLCO1B3, IRF4, SNORA81, CD226, SLC31A1, AIG1, CLTC, SSH2, PPARG, CAPRIN1, SULT1A2, PRG2, CHMP5, CADPS, SLC51B, PRKCB, CUEDC1, TMUB1, VWC2L,
RIPOR3, PARD6A, DAB2, ATP8B1, SPDL1, IL23A, RAB3IL1, MIR3665, HAGH, PCNA, MIR3064, MRC2, C3orf49, TIMM13, LIX1L, NR2F2, HIF3A, DCN, GDF15, PSME2, BDKRB1, ADRB3, NTRK2, SLC7A11, SH2D4A,
SLC41A2, SYBU, AKR1D1, HMGA1, FURIN, ADH6, FIRRM, H2BC5, TTC39B, CEBPB, MORN2, ARL4A, GPRC5C, PDGFRB, PRRX1, KLHL30, NPHS1, BCL2, TFPI, INPP5J, KPNB1, GOLT1A, H2BC4, ACOD1, DAPK1,
ICAM5, MDC1, JUND, RHBG, MAGEA12, ZBTB35, NPAS1, SPIB, CARD6, SLC7A7, CD70, NKD1, EPHA7, TNFSF14, RFPL4B, SH2D4B, MMP1, GPR151, FBXL15, NUP133, FN1, QKI, ISM2, IL1B, HDAC8,
EPX, MIR3936, MTF2, MIR5193, MIR4530, RFFL, RNF149, DSCR4, RPL12, TNRC6B, UGT1A10, PCDHB5, CTSS, MIR488, INSR, EAF2, CCL20, SNORD2, KNL1, MANEA, EEF1AKMT1, ADGRF3, RGS1, KIF13A, MSS51,
TNFSF13B, CD14, TMEM116, LINC00189, IVL, PARP8, CLDN11, TAF9, LRPPRC, COX7A2L, PDE6D, CRP, NDUFS4, C1RL, CSAG1, JUP, SERPINA1, ESR1, RBBP5, EGLN3, RRBP1, PTP4A1, RPL13AP5, TNFRSF13C, TNNC1,
TNFRSF13B, STAG2, PRMT5, POLR3K, RPL9, NDRG2, SLC6A1-AS1, ATG4B, STAT5B, RUVBL2, IL17C, VIM, IL1A, PGC, IL13RA2, PDAP1, EPO, ACACA, BTF3L4, KCTD20, SELL, CNOT1, GSDMB, CAMKMT, TPM1,
RPIA, TAL1, ZNF219, KLF5, MORF4L2, HCLS1, HOXD1, CAMK2A, HBB, PDIK1L, MYLK2, SYS1, SCRN2, MAP3K10, MAGEB2, DDX27, ATF3, TRIM28, SHPK, EOLA2, MIR216B, CNST, EEIG1, OR9A2, MARK2,
PIP4P1, RBP4, STX4, TNFRSF9, TF, TSPAN1, DPEP1, MRPS30, TOP1, ESM1, ZNF587, ATAD2, MYO16, EXT1, EMSY, SLC40A1, AGT, LIPC, TWIST2, TRIM50, MBNL3, CCL3L3, MIR4743, LPP, FCER2,
SLC39A5, CLGN, MSH2, TCF21, SPRY4, SMTN, CTAG2, CXCR4, SULT2A1, TEX15, TMEM178B, SULT1A1, CXCL8, SNORD84, YY1AP1, PRRC1, RFX7, SMYD3, ATG7, CLPB, ANLN, MOGAT3, MYB, MARVELD1, CDKN1A,
NMU, SCAMP1, STK39, RIC8B, SLC27A2, WNT10B, DDIT3, S100PBP, EBI3, HMGCS1, SPINK1, CELF1, MALAT1, CREB1, MUS81, DSCR8, CEACAM1, H1-3, DBI, ASNSD1, SMAD6, AOC3, GLTPD2, TNFAIP6, RGS13,
PLEKHB1, SEC16A, ITPR1, PRPF38A, ASH2L, IL38, KLHDC9, MESD, RRAGD, SCAND3, RASA4, PPP1R3D, FUT1, IRF8, MPG, ABCB4, HERPUD1, MAP3K14, PSME1, DDX39B, TANK, PCSK6, AMPD3, NR3C1, EPS8L2,
SCN8A, CCL13, H3C7, MTUS1, XRN2, KCNMB2, EXOC6B, ECE2, MIR9-2, HPN, PRR15L, OR6N1, SLC9A7, ZMYND15, LIN37, BRCA1, USP15, SUB1, SFRP1, ADGRF4, RHOXF2B, PNN, CHST10, H3C6, STAT3,
PXDNL, H2BC8, RAB5IF, AMPD2, UBXN11, LRIF1, APLF, GPR153, IRAK1BP1, LRRC61, TLE3, CTCFL, SNORD94, UBAP2L, STEAP2, UBE2L3, ATP5MC2, CASS4, METTL8, SLC30A8, ARID5B, ACSM3, PSTPIP1, FGFR2, ZNF69,
ZNF805, HVCN1, SAMSN1, MIR4677, CDK16, FOXA2, TRPV1, KCNN2, SLC10A1, STOML2, FANCL, POLR2B, ENPP2, FAXDC2, CCL4, ITGB2, MAGI1, LRATD2, AGBL5, UBE2M, PRKG1-AS1, INHBA, ASGR1, SLC36A4, ACD,
SP8, MIR3187, S100A9, JCHAIN, ORC1, REDIC1, WDR93, CXCL14, TXNDC12, TENT4A, BTS1, NDUFS7, ZC3H12C, HOMER3, CREB5, DLX1, APOH, NHEJ1, FGL1, SUGP2, CADM3, RHAG, SDR42E1, PICALM, HDAC11,
CSTF1, PALS2, MAGEA2, PREPL, MAPK3, MIR5047, FOXF1, TFF3, GPCPD1, ANG, DENND2D, PPP2R5C, HLF, MIR203A, EPB41L2, MEI1, HNRNPA3, RPS3A, CXCL16, CHMP4A, IGF2, SLC35D1, SP5, SHF, CDS2,
GNB2, TKFC, FHIT, PCNX4, HOXD8, CPN2, NRK, FADS3, NNAT, OXTR, MIR22, NCKAP1, IL24, MIR3652, FDFT1, IDH1-AS1, EFNB1, SCARNA9L, SLC39A14, CLASP2, PUS10, SNORA4, TBL1X, RAB37, ANO3,
TIGD2, RELA, SAA2, ITGB1BP1, H1-1, VLDLR-AS1, B3GNT8, ANKRD13D, MLH1, PIK3R5, AFP, TGFB1, TNRC18, HSF1, SNORA63, IRAK1, HECW2, IL6R, NOTCH3, CDH13, PLXND1, TCF12, RPS6KB2, THRA, RBM45,
MEIS1, ETFB, LINC-PINT, DLAT, LRIT1, APOC3, DHRS2, PLK3, KCNJ3, MAD1L1, TMEM126B, CHPT1, MIR3936HG, DCAF11, PTPN13, PALMD, CEBPA, MBD4, ADGRE1, RNU4ATAC, HDAC9, TPD52L2, ELN, OR4M2, GPX2,
EGFR, COQ10B, C2orf76, BATF, FLOT1, FUT7, PTEN, PCMT1, VCAM1, SLC4A1, SCLT1, LYZ, HP, ELFN2, ELOVL2, XRCC5, ANKIB1, MANF, LINC00693, STAR, ELMOD1, GBX2, PARD6B, SMAD3, UBTF,
TMEM37, MIR4488, RNASET2, FREM2, PTPN7, ADH1B, MIDEAS, ETF1, LRSAM1, LOC100270746, ABLIM2, LRRC4C, SERPINB10, SLC19A1, ASNS, HNRNPH2, MIR1260B, RAVER2, CD7, AKR1C3, KDM5B, PHLDB1, CPNE4, KCNN3, PRICKLE1,
SH2D3C, ARHGAP12, MGST2, LINC02716, NSMCE3, RNF217-AS1, KRTCAP2, POLR3E, PLEKHH3, TDRG1, RECQL5, PAX7, CEBPD, RNF123, G6PC1, RABGEF1, LRRC10B, BEST1, MIR3160-1, PRDM13, TMTC2, CCNA2, OTC, CP, SARS1,
H2AC6, TNIP1, LTBR, ODAD2, SLC9A9-AS1, ERI1, RNASE4, RAD23B, ZNF608, PCDHGA4, PLEK, MAGEA9, NCS1, LRRK2, LOX, GFER, STEAP4, SMARCC1, GRHL3, RUNX1, CCL4L2, ALB, IGSF1, NFX1, ITPRID2,
MIR718, PTGES2-DT, ATP2B2, MEIOB, SLC9A5, PRMT1, CCL22, ADM, CEP95, ESCO1, CHAT, CELF3, PPP3CA, FOXP2, NCKAP1L, RGS3, FOXQ1, TESC, TXNDC11, E2F2, H1-6, PDE4D, PMAIP1, HEPH, IPO7,
BLMH, SMARCA2, PTPN12, IL15RA, OR2C1, TLR1, NSMAF, IL1RN, IL5, PCDHGB5, ACADSB, BCL2L1, TLR10, GJA4, PTGS1, PRR7-AS1, SETD1B, PRR3, PAFAH2, OAZ1, GTF2H2, TOB1-AS1, FBXO22, BBX, CCND2,
PIM3, STAT5A, TICRR, VCX3B, PTGS2, NDRG1, HSH2D, CSRP1, H2AC11, RBPJ, USP36, SEPTIN2, TIMP2, OSBPL10, SLC4A8, PRL, NEK6, ACAP1, MLLT11, MAGEC1, IL16, ZNF595, MON1A, CHEK2, TMEM9,
USP9X, DNAJC30, DACT1, KCNJ13, INHBE, UBR4, SORL1, LRRC36, RPL32, ATF4, COTL1, FABP3, CSF3R, ITGB7, UBASH3A, TNFRSF8, COL4A2, GGTLC2, CUL2, TMEM132E-DT, PCK2, LOC646903, FUT8, HMOX1, DRAM1,
PPP1R14D, NUP35, ABCA13, CCBE1, SMAD7, ADAMTSL1, INSIG2, CASP9, CYTIP, CR2, UBB, HNRNPH1, ZSWIM1, RHD, POC1A, MAGEA3, HOXA3, SRF, APH1A, PGK1, FYB1, COXFA4, PSMB5, EGR1, PIM1,
C4orf33, ZNF711, STAT6, GNLY, CNTNAP2, IL18BP, NFE2L2, ATP1B4, HEATR5B, FADS1, TLR6, MTRNR2L4, MYC, PPP3CB, KLHL12, ZNF718, POLR1F, RMND5B, HOXD10, OR4M1, ALKBH6, KCNH2, SETD2, FBXO31
